Gene set: Synovial Chondromatosis
Species: Homo sapiens
Database: Enrichr library Rare Diseases GeneRIF ARCHS4 Predictions
Set type: genes associated with a disease
Resource: https://www.ncbi.nlm.nih.gov/gene/about-generif

Genes (200):
ABCA1 ABL1 ACP2 ADAM9 ADAMTS7 ADGRA2 ADGRL2 ANGPTL2 ANTXR1 ANXA5 APLP2 ARHGAP31 ARHGEF11 ARHGEF17 ARHGEF40 ATRN BGN BMP1 C1QA C1QC C1R CALD1 CALU CCL2 CCN2
CD14 CD163 CD248 CD276 CD63 CD68 CD81 CDC42BPB CDH11 CKAP4 CLIC4 CMKLR1 CNOT12 COL15A1 COL16A1 COL18A1 COL4A2 COL5A1 COL5A2 COL6A1 COL6A2 COL6A3 COLGALT1 COPZ2 CTNNA1
CTNND1 CTSB CTSD CTSL CTSZ CYFIP1 CYP1B1 DAB2 DAG1 DCHS1 DDR2 DENND2B EFEMP2 EHD2 EMILIN1 EPAS1 EVC FAM20C FCGRT FERMT2 FGFR1 FKBP10 FSTL1 FTL FZD2
FZD7 GAA GASK1B GNA12 GNS GPX8 GRN HDLBP HMOX1 HSPG2 HTRA1 HYAL2 IGFBP4 IGFBP7 ITGB5 ITPRIPL2 JCAD KIRREL1 LAMA4 LAMB1 LAMB2 LAMC1 LAMP1 LAPTM4A LGMN
LHFPL2 LOXL2 LRP1 LRRC32 LTBP2 LZTS2 MEGF8 MERTK METRNL MFGE8 MGAT1 MMP14 MMP2 MMP9 MPZL1 MRC2 MRGPRF MXRA8 NAGLU NDST1 NECTIN2 NFATC4 NFE2L1 NIBAN2 NID1
NID2 NOTCH3 NPC2 NRP2 NT5DC2 NUCB1 OLFML2B PAMR1 PARVA PCOLCE PDGFB PDGFRB PLD3 PLEKHM2 PLOD1 PLPP3 PLTP PLXNB2 PLXND1 PMP22 PPARD PTGFRN PTK7 PTPRG PXDC1
PXDN RAB3IL1 RAB7B RAI14 RCN3 RNASE1 RRBP1 SALL1 SASH1 SCARA3 SCARF2 SDC2 SEC61A1 SELENON SEMA6B SEPTIN10 SEPTIN2 SERPINH1 SH3BP4 SH3PXD2B SHC1 SKI SLC12A4 SLC36A1 SLC39A7
SNX33 SORBS3 SPARC SPHK1 SPRED1 SRC STAB1 SYDE1 TBC1D16 TEAD2 TIMP2 TMEM51 TNS2 TNS3 TPM4 TSPAN4 TSPAN9 TTYH3 UBTD1 VAT1 VIM VSIG4 WWC2 ZC3H7B ZCCHC24
